Disease: dilated cardiomyopathy 1JJ
Species: Homo sapiens
Database: Rat Genome Database disease ontology annotations
Description: A dilated cardiomyopathy that has material basis in mutation in the LAMA4 gene on chromosome 6q21.
Identifier: DOID:0110438
Synonyms: CMD1JJ; LAMA4-RELATED CONDITION
Parent terms: is a autosomal dominant disease; is a dilated cardiomyopathy
Evidence codes: IAGP association of genotype and phenotype

Genes annotated directly (1):
- LAMA4 (laminin subunit alpha 4): IAGP from ClinVar; IAGP from OMIM; IAGP from ClinVar PMID:16199547; 8 more
